# PMC5731705-pone.0189664.s004.xlsx-DN Vs control-GO 0005615

Organism: Homo sapiens
Source: Enrichr library Rummagene signatures
Set type: gene sets mined from supplementary tables of open-access papers
Resource: https://rummagene.com/

Labelled down (90):
- ABCA1 (ATP binding cassette subfamily A member 1)
- ABI3BP (ABI family member 3 binding protein)
- ACE (angiotensin I converting enzyme)
- ACTG2 (actin gamma 2, smooth muscle)
- ADAMTS5 (ADAM metallopeptidase with thrombospondin type 1 motif 5)
- AEBP1 (AE binding protein 1)
- AKR1B1 (aldo-keto reductase family 1 member B)
- ANGPT1 (angiopoietin 1)
- APOD (apolipoprotein D)
- ASAH1 (N-acylsphingosine amidohydrolase 1)
- BMP2 (bone morphogenetic protein 2)
- C3 (complement C3)
- CCL2 (C-C motif chemokine ligand 2)
- CCL7 (C-C motif chemokine ligand 7)
- CCN2 (cellular communication network factor 2)
- CCN4 (cellular communication network factor 4)
- CFD (complement factor D)
- CHI3L1 (chitinase 3 like 1)
- CLEC3B (C-type lectin domain family 3 member B)
- CLU (clusterin)
- COL14A1 (collagen type XIV alpha 1 chain)
- COL15A1 (collagen type XV alpha 1 chain)
- COL7A1 (collagen type VII alpha 1 chain)
- COMP (cartilage oligomeric matrix protein)
- CPXM1 (carboxypeptidase X, M14 family member 1)
- CPZ (carboxypeptidase Z)
- CRLF1 (cytokine receptor like factor 1)
- CSF3 (colony stimulating factor 3)
- CTSK (cathepsin K)
- CTSS (cathepsin S)
- CXCL1 (C-X-C motif chemokine ligand 1)
- CXCL2 (C-X-C motif chemokine ligand 2)
- CXCL3 (C-X-C motif chemokine ligand 3)
- CXCL5 (C-X-C motif chemokine ligand 5)
- CXCL6 (C-X-C motif chemokine ligand 6)
- DDR1 (discoidin domain receptor tyrosine kinase 1)
- DPT (dermatopontin)
- ECM1 (extracellular matrix protein 1)
- EDN1 (endothelin 1)
- EFEMP1 (EGF-like fibulin extracellular matrix protein 1)
- ENOX1 (ecto-NOX disulfide-thiol exchanger 1)
- FAP (fibroblast activation protein alpha)
- FMOD (fibromodulin)
- GBA1 (glucosylceramidase beta 1)
- GDF10 (growth differentiation factor 10)
- GGH (gamma-glutamyl hydrolase)
- GRN (granulin precursor)
- H2BC13 (H2B clustered histone 13)
- HMOX1 (heme oxygenase 1)
- HSPA2 (heat shock protein family A (Hsp70) member 2)
- HSPB1 (heat shock protein family B (small) member 1)
- IGF2R (insulin like growth factor 2 receptor)
- IGFBP2 (insulin like growth factor binding protein 2)
- IGFBP5 (insulin like growth factor binding protein 5)
- IK (IK cytokine)
- IL1B (interleukin 1 beta)
- IL1RN (interleukin 1 receptor antagonist)
- IL24 (interleukin 24)
- IL4R (interleukin 4 receptor)
- KIT (KIT proto-oncogene, receptor tyrosine kinase)
- LMCD1 (LIM and cysteine rich domains 1)
- LOXL4 (lysyl oxidase like 4)
- MFGE8 (milk fat globule EGF and factor V/VIII domain containing)
- MIF (macrophage migration inhibitory factor)
- NAMPT (nicotinamide phosphoribosyltransferase)
- PCSK9 (proprotein convertase subtilisin/kexin type 9)
- PDGFD (platelet derived growth factor D)
- PODN (podocan)
- PTN (pleiotrophin)
- PTX3 (pentraxin 3)
- SEMA4B (semaphorin 4B)
- SERPINB2 (serpin family B member 2)
- SERPINB7 (serpin family B member 7)
- SERPINF1 (serpin family F member 1)
- SERPING1 (serpin family G member 1)
- SFRP1 (secreted frizzled related protein 1)
- SLIT3 (slit guidance ligand 3)
- SMPD1 (sphingomyelin phosphodiesterase 1)
- SPOCK1 (SPARC (osteonectin), cwcv and kazal like domains proteoglycan 1)
- SPON1 (spondin 1)
- SPON2 (spondin 2)
- STC2 (stanniocalcin 2)
- THBS4 (thrombospondin 4)
- TNFAIP6 (TNF alpha induced protein 6)
- TNXA (tenascin XA (pseudogene))
- TNXB (tenascin XB)
- VEGFC (vascular endothelial growth factor C)
- WNT16 (Wnt family member 16)
- WNT5A (Wnt family member 5A)
- ZFC3H1 (zinc finger C3H1-type containing)

Study: PMC5731705
